Organism: Rattus norvegicus
Source: Gene Ontology annotations
Aspect: biological process
Evidence codes: IEA electronic annotation; ISO sequence orthology

Genes annotated directly (2):
- Ccr7 (C-C motif chemokine receptor 7): involved in, IEA; ISO
- Ccl19 (C-C motif chemokine ligand 19): involved in, ISO

GO term: CCL19-activated CCR7 signaling pathway
The series of molecular signals initiated by the binding of the C-C chemokine CCL19 to a C-C chemokine type 7 receptor (CCR7) on the surface of a target cell, and ending with the regulation of a downstream cellular process, e.g. transcription.
Identifier: GO:0038119
Synonyms: CCL19-activated CCR7 signalling pathway
Parent terms: is a chemokine (C-C motif) ligand 19 signaling pathway; is a C-C chemokine receptor CCR7 signaling pathway
